# NECTIN1

Organism: Homo sapiens
Source: miEAA, miRTarBase mature

microRNAs (38):
- hsa-miR-4498
- hsa-miR-6813-5p
- hsa-miR-4667-5p
- hsa-miR-6763-5p
- hsa-miR-6785-5p
- hsa-miR-4706
- hsa-miR-6777-5p
- hsa-miR-7106-5p
- hsa-miR-4492
- hsa-miR-4505
- hsa-miR-5001-5p
- hsa-miR-6825-5p
- hsa-miR-615-3p
- hsa-miR-1343-5p
- hsa-miR-149-3p
- hsa-miR-4700-5p
- hsa-miR-199a-5p
- hsa-miR-4728-5p
- hsa-miR-185-3p
- hsa-miR-3150a-3p
- hsa-miR-423-5p
- hsa-miR-661
- hsa-miR-939-5p
- hsa-miR-4731-5p
- hsa-miR-1324
- hsa-miR-5787
- hsa-miR-8089
- hsa-miR-4749-5p
- hsa-miR-3175
- hsa-miR-6085
- hsa-miR-762
- hsa-miR-765
- hsa-miR-6889-5p
- hsa-miR-6779-5p
- hsa-miR-3184-5p
- hsa-miR-6858-5p
- hsa-miR-6883-5p
- hsa-miR-744-5p
